GO term: specification of segmental identity, maxillary segment
Species: Drosophila melanogaster
Database: Gene Ontology annotations
Description: The specification of the characteristic structures of the maxillary segment following establishment of segment boundaries. Identity is considered to be the aggregate of characteristics by which a structure is recognized.
Identifier: GO:0007382
Parent terms: is a specification of segmental identity, head; part of posterior head segmentation
Aspect: biological process
Evidence codes: IEP expression pattern; IGI genetic interaction; IMP mutant phenotype

Genes annotated directly (2):
- jing (jing): involved in, IEP PMID:8104141; IGI with Dfd PMID:8104141
- pb (proboscipedia): involved in, IMP PMID:15190377
